# ZBTB21 (zinc finger and BTB domain containing 21)

Organism: Homo sapiens
Source: ChEA3 tissue library, heart
Content: genes co-expressed with the factor in samples of this tissue

Co-expressed genes (300):
ARL13B PDZD8 AHCTF1 RNF168 TMEM33 IPMK NUFIP2 MSL2 PIGA OTULIN SKIL SOCS4 RNF152 DCUN1D3 LATS1 GPBP1 OTUD4 WAPL YOD1 SMC5 CDK17 SRFBP1 AEBP2 KLHL15 SENP5
ELF1 PHF20 SPATA6 NUP98 ZNF394 GCH1 MTMR12 LONRF1 SPRED1 ICE2 PPP4R3A BTBD7 ZNF791 SACM1L KLF7 ATL2 ZNF708 NAA16 MAPK8 LIN7C RAB33B MTPAP ZNF721 TOPORS XIAP
FNBP1L SLX4IP PAN3 PDE10A RUFY3 NUP153 ABHD3 ARID4B ITCH HIPK1 RBM27 PRMT9 TRNT1 MORC3 ZNF507 PELI2 USP45 NKRF AGFG1 ZNF852 NIPBL BCLAF1 ZNF430 PAPOLG TLK2
ICE1 SPIDR ATXN7 RANBP2 NUP58 SOAT1 ETV3 BRAF DCAF1 TENT4B HOOK3 AGO3 MAP3K2 CNOT4 FOSL2 CAMSAP2 TNKS PTPN12 FAM135A ZNF518B PDS5B EPC2 PWWP2A SELENOI WDR20
WDFY2 ZMYM5 RELCH PDE12 GDAP2 ZNF451 YES1 AKAP10 RP11-288H12.3 STK3 DDX18 DUSP11 TRMT10B NSUN4 LIFR CPNE8 AFF1 MKLN1 MED17 CNOT6L ESCO1 ARFGEF1 GPALPP1 RASA2 SLC30A7
PELI1 CDK13 CBLB RAPGEF6 CD2AP CHD2 ZSWIM6 ZBTB33 GARRE1 ANKRD17 DICER1 LIN54 MCL1 WDR43 FOXN2 ZNF799 FZD4 JMJD1C RNF111 SMAD5 DENND11 EMSY VCPIP1 NAPG ELF2
ZNF426 INTS2 ATF2 MIER3 TAF2 PRR14L KBTBD2 SAMD8 UTP20 RBBP5 FBXO28 KCTD6 KRABD5 MBNL2 FBXO34 CCNT2 BRWD3 LYSMD3 PPM1D DNAJC3 HSPBAP1 RSBN1 CHORDC1 TMED8 TRAF6
ZNF623 ANGEL2 ZBTB8A SETD2 YIPF6 ZNF841 USP12 RUFY2 INVS GPATCH2 ZNF836 DDX52 CRNKL1 AASDH UBN2 ZNF792 SLC30A6 WWC2 TTC17 BAG5 PTPN14 SLC71A1 ESYT2 SMAD2 STYX
ZBTB6 MANEA SEC24B ZBTB24 ZNF107 THUMPD1 ZDBF2 RP11-526D8.11 DYRK1A PITPNC1 THAP2 MEX3C PTPRG RNGTT ETV6 PTPDC1 DCAF17 NOC3L KANSL1 PIBF1 ATP11B EBLN2 LARP1B BPNT2 KIF3A
MED13 C2orf42 PIK3CA PRMT3 LEMD3 NOL8 ARID2 PLEKHG1 TENT2 UBR5 FUT1 VEZT PLSCR1 PRDM10 ACER2 ZFC3H1 EXOC8 WDR36 TBCCD1 VEZF1 ZMYM1 DNAJA1 RBM26 AGO1 PLEKHA3
OSBPL8 PTBP3 POFUT3 ZNF81 CWC22 RASSF8 BDP1 EDNRB SPAG9 YTHDC2 DENND4C PRRC2C SESTD1 TLK1 GRB10 CRY1 C1GALT1 LATS2 SPEN ZNF230 NRIP1 ASXL2 RAB2B ZNF644 MRPL42
ZNF548 RAPGEF5 VMA21 PRP4K FCHO2 ZNF326 TMEM39A MAGI3 CEBPG JADE3 NUP50 SEPTIN14 USP8 ZNF207 KMT2E BMPR2 RP11-213G2.3 VPS54 JMY LMBR1 PHC3 UBXN7 RP11-437B10.1 BAZ1B ARMC8
